Organism: Xenopus tropicalis
Source: Gene Ontology annotations
Aspect: biological process
Evidence codes: IBA biological aspect of ancestor

Genes annotated directly (2):
- prx (periaxin): involved in, IBA
- ahnak2 (AHNAK nucleoprotein 2): involved in, IBA

GO term: peripheral nervous system myelin maintenance
The process in which the structure and material content of mature peripheral nervous system myelin is kept in a functional state.
Identifier: GO:0032287
Synonyms: myelin maintenance in peripheral nervous system; peripheral nervous system myelin sheath maintenance
Parent terms: is a myelin maintenance; part of myelination in peripheral nervous system
